Organism: Homo sapiens
Source: Harmonizome dataset CTD Gene-Chemical Interactions
Set type: chemical
Association: gene-chemical associations by manual literature curation
Measurement: association by literature curation

Genes (20):
- PTEN (phosphatase and tensin homolog)
- SHBG (sex hormone binding globulin)
- CYP1B1 (cytochrome P450 family 1 subfamily B member 1)
- TP53 (tumor protein p53)
- CYCS (cytochrome c, somatic)
- RB1 (RB transcriptional corepressor 1)
- CDKN1B (cyclin dependent kinase inhibitor 1B)
- CYP1A2 (cytochrome P450 family 1 subfamily A member 2)
- CASP8 (caspase 8)
- BAX (BCL2 associated X, apoptosis regulator)
- CASP9 (caspase 9)
- CYP1A1 (cytochrome P450 family 1 subfamily A member 1)
- CYP3A4 (cytochrome P450 family 3 subfamily A member 4)
- PPARG (peroxisome proliferator activated receptor gamma)
- CDKN1A (cyclin dependent kinase inhibitor 1A)
- AR (androgen receptor)
- PARP1 (poly(ADP-ribose) polymerase 1)
- CASP3 (caspase 3)
- AFP (alpha fetoprotein)
- CYP2C9 (cytochrome P450 family 2 subfamily C member 9)

Gene list: flavanone
The simplest member of the class of flavanones that consists of flavan bearing an oxo substituent at position 4. (Chemical Entities of Biological Interest Ontology, CHEBI_5070)
Link: http://ctdbase.org/detail.go?type=chem&acc=C028610
